# ANKRD55

Organism: Homo sapiens
Source: Enrichr library BioPlex 2017
Set type: proteins that physically interact with the named protein or belong to its complex
Resource: http://bioplex.hms.harvard.edu/

Genes (10):
- YWHAG (tyrosine 3-monooxygenase/tryptophan 5-monooxygenase activation protein gamma)
- MIB1 (MIB E3 ubiquitin protein ligase 1)
- YWHAZ (tyrosine 3-monooxygenase/tryptophan 5-monooxygenase activation protein zeta)
- IFT70B (intraflagellar transport 70B)
- TRIP6 (thyroid hormone receptor interactor 6)
- IFT46 (intraflagellar transport 46)
- HIF1AN (hypoxia inducible factor 1 subunit alpha inhibitor)
- IFT74 (intraflagellar transport 74)
- IFT52 (intraflagellar transport 52)
- IFT70A (intraflagellar transport 70A)
